Organism: Homo sapiens
Source: ChEA3 tissue library, colon
Content: genes co-expressed with the factor in samples of this tissue

Co-expressed genes (300):
A1CF, PPARGC1A, MGAT4A, SLC35A3, FMO5, ANKS4B, RBM47, PLD1, NR3C2, SCIN, LRRC19, MAOA, GIPC2, SYTL2, SEMA6D, ZNF91, ANK3, SLC4A4, TMEM144, NAPEPLD, TMEM236, FGD4, PAG1, SULT1B1, PHLPP2,
SLC41A2, ERBB3, SEMA6A, PLCE1, IYD, KIF16B, CDH17, ACVR1C, SMIM14, DSC2, PLS1, GUCY2C, CCDC68, HTR4, LGR4, PRELID2, DENND1B, FZD5, SLC2A13, ACOX1, MCTP2, SATB2, CLMN, ATP8B1, PPARA,
SPPL2A, PGPEP1, TACC2, CARMIL1, SH3BGRL2, PPARGC1B, LIMA1, EHHADH, ENTPD5, HNF4A, TMEM45B, ETFDH, TLCD2, KIF13B, EPHX2, TTC39B, MAGI3, ENPP3, NIPAL1, SLC3A1, CA13, MARVELD2, CES2, ZZEF1, NUDT12,
MOB3B, MAP2K6, RALGPS1, SH3RF2, PDCD4, MOGAT2, TDP2, FMN1, LRRC31, LRIG3, TMCC3, CTNND1, MYO1A, ARPIN, BCL2L14, ATP10B, KIAA1671, USP53, NHSL1, TMEM87B, GPA33, SLC36A1, BCL2L15, VIL1, SLC30A4,
VDR, PGGT1B, IQGAP2, AKAP9, TRPM6, PLEKHA7, CA12, ATP8A1, PDE3A, MBOAT1, KLF5, SLC26A2, MYORG, RHOU, OCLN, CD2AP, B4GALT4, ABCA5, ZNF254, CRYBG1, CYP3A5, PKP2, PBLD, WASL, MEP1A,
ZFP3, MAP3K13, PGCKA1, FAM177A1, AKAP19, MIER3, ACSL5, PEX26, XK, MTM1, AHCYL2, KALRN, CHN2, CRACD, PRLR, BPNT1, TMEM170A, TMT1A, NR1H4, VAV3, SLC17A4, DDC, DYRK2, CPT1A, GK5,
CORO2A, ZNF43, GRAMD1C, MYO1D, RASSF6, SLC9A2, PLEKHH1, ABHD18, HNF4G, SGK2, GAREM1, HHLA2, NR1I2, FRYL, RREB1, INAVA, DNAI4, CHP2, MARVELD3, PAQR8, VWA5A, NXPE1, HEPH, SUCLG2, CES3,
CMBL, NPY6RP, TINAG, SOWAHA, ARHGAP44, TPD52, RAB11FIP1, KRT20, NCOR1, CDH1, GPD1L, RNF152, TLCD4, MECOM, SLC35F5, DOP1B, GRAMD2B, PCLO, MARCKS, FAM13A, TMIGD1, HNMT, PIP5K1B, NEDD4L, ADTRP,
NDUFS1, ABCC13, COBL, SLC44A1, PTPRH, HEPACAM2, SACK1B, NIPAL2, OTULINL, MYO5B, CDKN2B, SIPA1L3, CDC50B, CGN, RIOK3, SLC22A5, NAT2, B4GALNT2, HNF1B, FAM135A, PPFIBP2, ZNF808, GCNT2, MYO7B, BMP5,
UGT8, LRRFIP2, TLN2, CLIC5, NRIP1, PKIB, TFCP2L1, DAPK2, TNFRSF11A, RETSAT, TPH1, P2RY1, CLRN3, NOL4L, LRRC1, ARHGEF38, CPEB3, KDM4C, AC024560.3, PADI2, DSG2, VSIG10, MIA2, SHROOM3, SOWAHB,
CNTN3, USH1C, DNAJC22, CHP1, MIER1, XIAP, TMEM220, PCK1, PRR5L, HSD17B11, SH3D19, BMP3, MGST3, CPM, NGEF, FAR2, APPL2, CHPT1, ACOT11, MAVS, CAST, SCP2, LIPH, NAAA, TRIM36,
UEVLD, CLCA1, TOX3, SLC35D1, ARSD, EPB41L4B, MACIR, MTMR11, USF3, SLC30A10, BCAS1, PAPSS2, POF1B, BKGD, CDHR5, ARHGAP32, LRRC66, EXPH5, RASEF, ZNF701, PPP2R3A, PANK3, TJP3, INSR, ZNF141

Transcription factor: NR5A2 (nuclear receptor subfamily 5 group A member 2)
